Phenotype: regulation of cell division
Species: Danio rerio
Database: ZFIN single-gene phenotypes, by affected structure or process
Description: Any process that modulates the frequency, rate or extent of the physical partitioning and separation of a cell into daughter cells.
Identifier: GO:0051302
Parent terms: is a regulation of cellular process
Regulates: regulates cell division
Aspect: biological process

Genes whose perturbation gives this phenotype (1):
- fbxo5 (F-box protein 5): (disrupted) fbxo5<x1/x1> ZDB-PUB-130514-1
